amitifadine
Homo sapiens, Probes & Drugs

Targets (9):
- CYP1A2 (cytochrome P450 family 1 subfamily A member 2): biochemical pActivity 6.1
- CYP2C19 (cytochrome P450 family 2 subfamily C member 19): biochemical pActivity 5.8
- CYP2C9 (cytochrome P450 family 2 subfamily C member 9): biochemical pActivity 4.0
- CYP2D6 (cytochrome P450 family 2 subfamily D member 6 (gene/pseudogene)): biochemical pActivity 5.16
- CYP3A4 (cytochrome P450 family 3 subfamily A member 4): biochemical pActivity 5.48
- KCNH2 (potassium voltage-gated channel subfamily H member 2): biochemical pActivity 4.68; cellular pActivity 5.0
- SLC6A2 (solute carrier family 6 member 2): inhibitor; biochemical pActivity 7.64; cellular pActivity 7.18
- SLC6A3 (solute carrier family 6 member 3): inhibitor; biochemical pActivity 7.1; cellular pActivity 7.02
- SLC6A4 (solute carrier family 6 member 4): inhibitor; drug target
